WP_PTDINS_4_5_P2_IN_CYTOKINESIS_PATHWAY
Homo sapiens, MSigDB 2026.2.Hs, WikiPathways

PtdIns 4 5 P2 in cytokinesis pathway

Exact source: WP5199

Members (12):
- AFAP1 (actin filament associated protein 1)
- MYL2 (myosin light chain 2)
- EZR (ezrin)
- RAB35 (RAB35, member RAS oncogene family)
- OCRL (OCRL inositol polyphosphate-5-phosphatase)
- RHOA (ras homolog family member A)
- ANLN (anillin, actin binding protein)
- KIF23 (kinesin family member 23)
- RDX (radixin)
- SEPTIN2 (septin 2)
- RACGAP1 (Rac GTPase activating protein 1)
- MSN (moesin)
